Organism: Arabidopsis thaliana
Source: AGRIS AtRegNet (part 2 of 2)

DAP-seq targets, PMID 27203113, continued:
AT4G09965, AT4G10010, AT4G10060, AT4G10070, AT4G10430, AT4G10490, AT4G10500, AT4G10507, AT4G10510, AT4G10520, AT4G10530, AT4G10540, AT4G10613, AT4G10660, AT4G10740, AT4G10820, AT4G11040, AT4G11300, AT4G11400, AT4G11610, AT4G11700, AT4G11730, AT4G11810, AT4G11910, AT4G11950,
AT4G12065, AT4G12160, AT4G12200, AT4G12334, AT4G12370, AT4G12450, AT4G12520, AT4G12617, AT4G12690, AT4G12735, AT4G12930, AT4G13180, AT4G13230, AT4G13590, AT4G13620, AT4G13680, AT4G13820, AT4G13840, AT4G13860, AT4G13965, AT4G14100, AT4G14225, AT4G14226, AT4G14240, AT4G14250,
AT4G14280, AT4G14368, AT4G14370, AT4G14480, AT4G14530, AT4G14610, AT4G14650, AT4G14740, AT4G15040, AT4G15060, AT4G15061, AT4G15390, AT4G15430, AT4G15450, AT4G15610, AT4G15630, AT4G15740, AT4G15820, AT4G15970, AT4G15990, AT4G16045, AT4G16095, AT4G16155, AT4G16190, AT4G16200,
AT4G16530, AT4G16745, AT4G16790, AT4G16855, AT4G16870, AT4G16935, AT4G17210, AT4G17260, AT4G17470, AT4G17660, AT4G17670, AT4G17713, AT4G17780, AT4G17990, AT4G18110, AT4G18250, AT4G18340, AT4G18450, AT4G18540, AT4G18630, AT4G18650, AT4G18920, AT4G19045, AT4G19050, AT4G19110,
AT4G19112, AT4G19360, AT4G19370, AT4G19410, AT4G19450, AT4G19460, AT4G19520, AT4G19580, AT4G19633, AT4G19720, AT4G19730, AT4G19740, AT4G19820, AT4G19910, AT4G19970, AT4G19980, AT4G20040, AT4G20080, AT4G20160, AT4G20190, AT4G20420, AT4G20800, AT4G20820, AT4G20840, AT4G20860,
AT4G21250, AT4G21260, AT4G21630, AT4G21640, AT4G21650, AT4G21970, AT4G22030, AT4G22066, AT4G22090, AT4G22265, AT4G22490, AT4G22592, AT4G22754, AT4G22900, AT4G23030, AT4G23510, AT4G23580, AT4G23720, AT4G23740, AT4G24015, AT4G24140, AT4G24160, AT4G24170, AT4G24480, AT4G24780,
AT4G25070, AT4G25300, AT4G25310, AT4G25740, AT4G25930, AT4G25940, AT4G26055, AT4G26350, AT4G26470, AT4G26483, AT4G26540, AT4G26580, AT4G26770, AT4G26980, AT4G27190, AT4G27435, AT4G27570, AT4G27610, AT4G27720, AT4G28140, AT4G28160, AT4G28330, AT4G28430, AT4G28460, AT4G28780,
AT4G28800, AT4G28890, AT4G29030, AT4G29120, AT4G29440, AT4G29450, AT4G29610, AT4G29690, AT4G29700, AT4G29710, AT4G29780, AT4G29905, AT4G30030, AT4G30050, AT4G30250, AT4G30260, AT4G30400, AT4G30650, AT4G30662, AT4G30872, AT4G31020, AT4G31080, AT4G31150, AT4G31180, AT4G31320,
AT4G31330, AT4G31470, AT4G31615, AT4G31620, AT4G31630, AT4G31680, AT4G32080, AT4G32230, AT4G32510, AT4G32760, AT4G32785, AT4G33070, AT4G33150, AT4G33170, AT4G33230, AT4G33565, AT4G33590, AT4G33800, AT4G33810, AT4G33830, AT4G33890, AT4G33970, AT4G34215, AT4G34220, AT4G34320,
AT4G34330, AT4G34380, AT4G34480, AT4G34555, AT4G34920, AT4G34930, AT4G34950, AT4G35025, AT4G35030, AT4G35160, AT4G35240, AT4G35360, AT4G35380, AT4G35655, AT4G35670, AT4G35680, AT4G35820, AT4G36170, AT4G36390, AT4G36420, AT4G36430, AT4G36520, AT4G36610, AT4G36700, AT4G36770,
AT4G36790, AT4G36988, AT4G37170, AT4G37420, AT4G37510, AT4G37705, AT4G37710, AT4G37860, AT4G38340, AT4G38540, AT4G38552, AT4G38860, AT4G38940, AT4G38950, AT4G39020, AT4G39140, AT4G39290, AT4G39530, AT4G39670, AT4G39830, AT4G40070, AT5G01070, AT5G01090, AT5G01150, AT5G01250,
AT5G01320, AT5G01445, AT5G01881, AT5G02090, AT5G02170, AT5G02180, AT5G02385, AT5G02460, AT5G02640, AT5G02940, AT5G03435, AT5G03495, AT5G03510, AT5G03620, AT5G03640, AT5G03668, AT5G03858, AT5G03920, AT5G04000, AT5G04267, AT5G04310, AT5G04390, AT5G04680, AT5G04690, AT5G04700,
AT5G04780, AT5G04810, AT5G04980, AT5G05025, AT5G05070, AT5G05180, AT5G05220, AT5G05280, AT5G05282, AT5G05790, AT5G05880, AT5G05890, AT5G05910, AT5G06270, AT5G06278, AT5G06470, AT5G06520, AT5G07090, AT5G07600, AT5G07640, AT5G07650, AT5G07800, AT5G07850, AT5G08010, AT5G08250,
AT5G08270, AT5G09560, AT5G09570, AT5G09770, AT5G09960, AT5G10110, AT5G10210, AT5G10590, AT5G10660, AT5G11070, AT5G11140, AT5G11242, AT5G11290, AT5G11730, AT5G11820, AT5G11830, AT5G11840, AT5G11990, AT5G12300, AT5G12420, AT5G13130, AT5G13181, AT5G13350, AT5G13610, AT5G13810,
AT5G13920, AT5G13940, AT5G14011, AT5G14020, AT5G14130, AT5G14890, AT5G14980, AT5G14990, AT5G15110, AT5G15120, AT5G15140, AT5G16090, AT5G16100, AT5G16280, AT5G16360, AT5G16410, AT5G16500, AT5G16640, AT5G16720, AT5G16920, AT5G16960, AT5G17540, AT5G17580, AT5G17590, AT5G17600,
AT5G17720, AT5G17730, AT5G17980, AT5G18090, AT5G18130, AT5G18220, AT5G18310, AT5G18407, AT5G18450, AT5G18850, AT5G18910, AT5G18970, AT5G19090, AT5G19190, AT5G19700, AT5G19740, AT5G19850, AT5G20310, AT5G20440, AT5G20700, AT5G20885, AT5G21020, AT5G21080, AT5G21280, AT5G21950,
AT5G22080, AT5G22180, AT5G22310, AT5G22470, AT5G22730, AT5G22850, AT5G23180, AT5G23390, AT5G23920, AT5G23970, AT5G24040, AT5G24080, AT5G24100, AT5G24180, AT5G24370, AT5G24430, AT5G24450, AT5G24740, AT5G24790, AT5G24879, AT5G24940, AT5G25102, AT5G25260, AT5G25320, AT5G25330,
AT5G25340, AT5G25360, AT5G25400, AT5G25430, AT5G25440, AT5G25470, AT5G25500, AT5G25754, AT5G25840, AT5G25930, AT5G26080, AT5G26100, AT5G26114, AT5G26130, AT5G26150, AT5G26160, AT5G26250, AT5G26300, AT5G26692, AT5G26717, AT5G27043, AT5G27095, AT5G27140, AT5G27230, AT5G27310,
AT5G27510, AT5G27870, AT5G27889, AT5G27920, AT5G27945, AT5G27950, AT5G28050, AT5G28190, AT5G28210, AT5G28285, AT5G28295, AT5G28310, AT5G28470, AT5G28524, AT5G28525, AT5G28620, AT5G28637, AT5G28690, AT5G28776, AT5G28865, AT5G28935, AT5G28996, AT5G29060, AT5G29090, AT5G29210,
AT5G29560, AT5G29562, AT5G30269, AT5G31122, AT5G31702, AT5G31804, AT5G32072, AT5G32112, AT5G32605, AT5G32925, AT5G33050, AT5G33285, AT5G33370, AT5G33421, AT5G33441, AT5G34835, AT5G34839, AT5G34841, AT5G34846, AT5G34864, AT5G34868, AT5G34870, AT5G35073, AT5G35370, AT5G35640,
AT5G35660, AT5G35926, AT5G35950, AT5G35960, AT5G36210, AT5G36270, AT5G36296, AT5G37140, AT5G37160, AT5G37175, AT5G37210, AT5G37220, AT5G37320, AT5G37430, AT5G37445, AT5G37450, AT5G37490, AT5G37550, AT5G37650, AT5G37710, AT5G38005, AT5G38020, AT5G38100, AT5G38130, AT5G38210,
AT5G38250, AT5G38270, AT5G38310, AT5G38344, AT5G38383, AT5G38386, AT5G38390, AT5G38393, AT5G38396, AT5G38490, AT5G38610, AT5G38620, AT5G38700, AT5G38710, AT5G38810, AT5G38960, AT5G39000, AT5G39230, AT5G39460, AT5G39470, AT5G39480, AT5G39540, AT5G39861, AT5G39863, AT5G40000,
AT5G40382, AT5G40450, AT5G40590, AT5G40680, AT5G40690, AT5G40720, AT5G40830, AT5G40880, AT5G41250, AT5G41310, AT5G41620, AT5G41780, AT5G41800, AT5G42010, AT5G42120, AT5G42203, AT5G42470, AT5G42490, AT5G42505, AT5G42680, AT5G42850, AT5G42930, AT5G43120, AT5G43175, AT5G43211,
AT5G43390, AT5G43420, AT5G43455, AT5G43520, AT5G43535, AT5G43590, AT5G44040, AT5G44260, AT5G44310, AT5G44345, AT5G44360, AT5G44375, AT5G44380, AT5G44410, AT5G44416, AT5G44417, AT5G44440, AT5G44540, AT5G44550, AT5G44660, AT5G44680, AT5G44690, AT5G44760, AT5G44820, AT5G44894,
AT5G44960, AT5G45085, AT5G45120, AT5G45200, AT5G45230, AT5G45240, AT5G45275, AT5G45280, AT5G45840, AT5G45850, AT5G45990, AT5G46105, AT5G46200, AT5G46490, AT5G46510, AT5G46530, AT5G46640, AT5G47150, AT5G47306, AT5G47460, AT5G47530, AT5G47620, AT5G47950, AT5G48060, AT5G48130,
AT5G48510, AT5G48570, AT5G48690, AT5G48710, AT5G48740, AT5G48900, AT5G48940, AT5G49301, AT5G49320, AT5G49350, AT5G49420, AT5G49525, AT5G49610, AT5G49665, AT5G49760, AT5G49770, AT5G49780, AT5G49790, AT5G49920, AT5G50150, AT5G50230, AT5G50290, AT5G50450, AT5G51105, AT5G51110,
AT5G51260, AT5G51320, AT5G51920, AT5G51930, AT5G52050, AT5G52270, AT5G52420, AT5G52450, AT5G52480, AT5G52490, AT5G52690, AT5G52780, AT5G52850, AT5G52882, AT5G52901, AT5G52980, AT5G53260, AT5G53420, AT5G53451, AT5G53490, AT5G53570, AT5G53635, AT5G53680, AT5G53700, AT5G53710,
AT5G53960, AT5G54010, AT5G54045, AT5G54130, AT5G54210, AT5G54240, AT5G54330, AT5G54370, AT5G54400, AT5G54480, AT5G54585, AT5G54990, AT5G55040, AT5G55056, AT5G55150, AT5G55420, AT5G55450, AT5G55520, AT5G55640, AT5G55980, AT5G56200, AT5G56310, AT5G56390, AT5G56400, AT5G56460,
AT5G56520, AT5G56560, AT5G56690, AT5G56830, AT5G56850, AT5G56880, AT5G56980, AT5G57040, AT5G57080, AT5G57345, AT5G57510, AT5G57580, AT5G57670, AT5G57700, AT5G57760, AT5G57770, AT5G57960, AT5G58412, AT5G58750, AT5G58820, AT5G58830, AT5G58840, AT5G59000, AT5G59100, AT5G59110,
AT5G59130, AT5G59190, AT5G59540, AT5G59600, AT5G59690, AT5G60010, AT5G60060, AT5G60070, AT5G60080, AT5G60090, AT5G60190, AT5G60350, AT5G60520, AT5G60530, AT5G60710, AT5G61120, AT5G61280, AT5G61350, AT5G61360, AT5G61510, AT5G61560, AT5G61570, AT5G61620, AT5G61710, AT5G61720,
AT5G61750, AT5G62065, AT5G62627, AT5G62720, AT5G62730, AT5G62820, AT5G62860, AT5G62865, AT5G62970, AT5G63085, AT5G63087, AT5G63410, AT5G63630, AT5G63690, AT5G63900, AT5G64110, AT5G64190, AT5G64230, AT5G64250, AT5G64341, AT5G64342, AT5G64343, AT5G64490, AT5G64790, AT5G65130,
AT5G65305, AT5G65880, AT5G65990, AT5G66080, AT5G66260, AT5G66310, AT5G66607, AT5G66670, AT5G66790, AT5G67090, AT5G67411, AT5G67460, AT5G67540, AT5G67550, AT5G67640, AT5MAT, AtATG18a, ATBETAFRUCT4, ATBFRUCT1, ATBRXL2, ATCHX1, ATCHX13, ATDUF1, ATG6, ATG8H,
AtIPCS1, ATL1F, ATL43, ATL63, ATL8, ATM1, ATMYC1, ATPC1, ATPMEPCRD, ATPP2-B3, ATPXG2, ATRX, ATTPPA, ATUBC2-1, ATXR6, AUX1, AZG2, B120, BAG2, BAK1, BAM3, BAM6, BAN, BAP2, BASL,
BAT1, BAT5, BBX10, BBX12, BBX16, BBX30, BBX9, BCAT-1, BCAT7, BCS1, BEE2, BEH1, BEL1, BG3, BGAL1, BGAL10, BGAL14, BGAL15, BGAL9, BGL2, BGLU15, BGLU16, BGLU2, BGLU3, BGLU41,
BGLU46, BGLU47, BGLU5, BGLU7, bHLH071, BHLH100, BHLH101, BIP3, BIR6, BLH11, BLH4, BLH8, BME3, BOA, BOP1, BOR4, BOR5, BPS3, BR6OX1, BR6OX2, BRH1, BRI1, BRL2, BSK11, BSK2,
BSK3, BT4, BXL2, bZIP3, BZIP49, BZO1, C/VIF1, C4H, CA2, CAB2, CAD1, CAD5, CAD9, CAF1a, CalS7, CAM3, Cand8, CASP2, CASP5, CAT9, CAX4, CAX5, CAX6, CB5-C, CB5-E,
CBL2, CBL6, CBL7, CBL9, CBSX3, CCD7, CCL, CCR1, CCR2, CCR3, CCR4, CCX4, CDC20.5, CDC25, cdc2cAt, CDG1, CDKC;1, CDR1, CEL3, CEN2, CER2, CESA4, CHAT, CHI, ChiC,
CHLM, CHX10, CHX11, CHX12, CHX14, CHX15, CHX16, CHX17, CHX2, CHX25, CHX27, chx28, CHX6A, CHX9, CIL, CIP4.1, CIP8, CIPK17, CIPK18, CIPK19, CIPK20, CIPK21, CIPK22, CIPK23, CIPK4,
CKI1, CLC-A, CLE10, CLE11, CLE16, CLE9, CLF, CLL1, CLPP4, CMPG1, CMT3, CNGC13, CNGC15, CNGC16, CNGC19, CNGC8, COB, COBL10, COBL5, COW1, CP1, CPK14, CPK16, CPK17, CPK18,
CPK19, CPK20, CPK24, CPK25, CPK26, CPK29, CPK31, CPL1, CPL5, cPT4, cPT5, cPT8, cPT9, CPZ, CRCK2, CRD1, CRF10, CRF11, CRF9, CRK12, CRK13, CRK14, CRK16, CRK18, CRK25,
CRK27, CRK32, CRK36, CRK37, CRK38, CRK41, CRK42, CRK8, CRL, CRR28, CSLA07, CSLB01, CSLB02, CSLC04, CSLD4, CSLD6, CSLE1, CSLG1, CSLG2, CSY1, CTF2B, CuAO1, cwINV4, CWINV5, cwINV6,
CYC1BAT, CYCA3;3, CYCB1;4, CYCD1;1, CYCD7;1, CYCH;1, CYP38, CYP702A1, CYP702A3, CYP705A1, CYP705A23, CYP705A4, CYP705A8, CYP707A1, CYP707A3, CYP707A4, CYP708A1, CYP708A3, CYP709B1, CYP709B2, CYP709B3, CYP710A1, CYP710A2, CYP710A3, CYP711A1,
CYP712A2, CYP714A2, CYP718, CYP71B10, CYP71B16, CYP71B21, CYP71B23, CYP71B24, CYP71B25, CYP71B26, CYP71B27, CYP71B29, CYP71B31, CYP71B32, CYP71B33, CYP71B34, CYP71B36, CYP71B37, CYP71B38, CYP71B4, CYP71B5, CYP71B8, CYP71B9, CYP76C1, CYP76C2,
CYP76C3, CYP76C4, CYP76C5, CYP76C6, CYP76G1, CYP78A10, CYP78A5, CYP78A7, CYP78A9, CYP81D11, CYP81D2, CYP81D3, CYP81D4, CYP81D5, CYP81D6, CYP81G1, CYP82C2, CYP82C3, CYP82C4, CYP82G1, CYP83A1, CYP83B1, CYP86A1, CYP86A2, CYP86A4,
CYP86B1, CYP86C1, CYP86C2, CYP86C3, CYP88A3, CYP89A3, CYP94B1, CYP94B2, CYP94D1, CYP96A1, CYP96A10, CYP96A11, CYP96A14P, CYP96A15, CYP96A2, CYP96A3, CYP96A4, CYP96A5, CYP96A7, CYP96A8, CYSA, CYSB, D27, DAA1, DAZ2,
DBR1, DEG3, DGAT3, DGK4, DGL, DGR1, DIN9, DIR6, DIS1, DJ1A, DLAH, DML2, DOF1, DOF6, DOG1, DOX1, DPA4, DREB19, DRH1, DRP4A, DRP4D, DSEL, DUF7, DUO3, E13L3,
EBS1, EBS3, EC1.2, EC1.3, EC1.4, EDA12, EDA18, EDA36, EDA5, EDA6, EDF3, EGL3, EGY2, eIF6B, EIL2, ELF4-L1, EMB1290, emb2204, EMB2271, EMB2423, emb2444, emb2731, emb2734, EMB2756, EMF1,
EMS1, ENDO5, ENODL9, EPR1, ERD2, ERF104, ERF2, ERF8, ERL1, ESK1, ESM1, ESP, ETP2, ETR2, EXL2, EXL7, EXLA3, EXO70A2, EXO70A3, EXO70B2, EXO70H1, EXO70H3, EXO70H5, EXPA10, EXPA17,
EXPA9, FAB1, FAB1B, FAD2, FAF1, FAF2, FAF3, FAH1, FAR6, FBA2, FD1, FDM3, FER3, FEZ, FH3, FH4, FHY1, FKBP13, FKBP53, FLA12, FLA2, FLA21, FLS2, FLS5, FMO GS-OX3,
FRA1, FRB1, FRD3, FRO1, FRO3, FRO5, FRUCT5, FTIP1, FTSH6, FUR1, FUS3, FUT4, FYPP1, G18F, G3Pp1, G3Pp2, G3Pp3, G3Pp4, GA20OX1, GA2OX4, GAD5, GAE6, GALS3, GAMMA-TIP, GATA20,
GATA23, GATA4, GATA9, GATB, GATL10, GATL5, GCL2, GCT, GDC1, GDH1, GDI, GDI1, GDPD3, GEA6, GER1, GEX1, GGPS2, GGPS4, GGT2, GGT3, GH3.17, GH3.3, GH9B16, GH9B5, GH9C2,
GH9C3, GL3, GlcNAc1pUT1, GLIP6, GLL22, GLN1.3, GLN1;4, GLR1.1, GLR2.3, GLR2.7, GLR2.8, GLR2.9, GLTP1, GLU2, GLYI8, GNA1, GOA, GolS1, GORK, GPAT1, GPAT4, GPAT6, GPAT7, GPAT8, GPX8,
GRP2B, GRXS13, GSL09, GSO1, GSO2, GSTF12, GSTF4, GSTU14, GSTU2, GSTU23, GT13, GT2, GulLO3, GulLO7, GUS1, GUT1, GXM2, HA6, HA8, HAI1, HAT2, HB-7, HB2, HB21, HBI1,
HCA2, HCD1, HCF173, HDG1, HDG11, HDG4, HDG7, HEMA2, HEMA3, hemf2, HHP1, HIR2, HIS1-3, HKL3, HMA3, HMGS, HMT-1, HO4, HOL2, HSBP, HSD2, HSD5, HSF4, HSFA6A, HSFA9,
HSP70, HSP90.1, HT1, HVA22B, HVA22G, IAA1, IAA18, IAA19, IAA2, IAA29, IAA30, IAA9, IAGLU, IBR1, ICK1, ICME-LIKE2, IDA, IDD4, IDD5, IDL3, IGMT1, IKU2, ILL5, ILR2, IMPA-5,
IMPA-8, IOS1, IPT7, iqd15, iqd17, IQD19, IQD3, Iqd4, IRX1, IRX12, IRX3, ISU2, J20, JAC1, JAL23, JP630, KAC2, KAK, KAT3, KCS1, KCS19, KCS5, KCS6, KLCR1, KLCR2,
KMS2, KNAT4, KNU, KOR2, KPL, KT5, LAC16, LACS2, LAF1, LARP1a, LARP6c, LAS, LATE, LBA1, LBD10, LBD27, LBD38, LBD7, LCR11, LCR49, LCR56, LCR66, LCR76, LCV3, LEC2,
LECRKA4.2, LHCA4, LHCB2.1, LHCB2.2, LHCB2.3, LigB, LOG4, LOG5, LOV1, LOX1, LOX3, LOX5, LOX6, LPLAT2, LPP4, LPR2, LRL3, LRX1, LTI65, LTI78, LTL1, LUL2, LUP5, LYK4, MAC5C,
MAKR4, MAP2B, MAP65-8, MAP65-9, MAPKKK15, MAPKKK17, MAPKKK20, MBD1, MBD3, MBD7, MBF1C, MBP1, MC5, MC8, MC9, MCA2, MDHAR, MDP40, MEB1, MEB2, MEE14, MEE16, MEE45, MEE55, MEE66,
MEE8, MEF18, MES10, MES17, MES9, MGL, MGP4, MGT5, MIF3, MIOX2, MIPS1, MIPS2, MIR156h, MIR169b, MIR172d, MIR173, MIR397a, MIR406, MIR822, MIR823, MIR837, MIR863, MIR868, MIZ1, MKK10,
MKK7, MKK8, MLO13, MLO15, MLO9, MLP168, MOP10, MPK1, MPK20, MPK5, MRH6, MRLK, MS2, MSL4, MSL5, MSRB5, MSS3, MTO2, MTPA1, MYA1, MYB101, MYB104, MYB107, MYB112, MYB119,
MYB120, MYB15, MYB17, MYB19, MYB28, MYB29, MYB30, MYB36, MYB40, MYB49, MYB61, MYB64, MYB72, MYB76, MYB79, MYB80, MYB81, MYB83, MYB98, MYR2, NAC006, NAC007, NAC010, NAC016, NAC023,
NAC024, NAC036, NAC042, NAC045, NAC047, NAC050, NAC052, NAC053, NAC064, NAC069, NAC073, NAC075, NAC077, NAC083, NAC085, NAC086, NAC094, NAC095, NAC100, NAC3, NAC6, NADP-ME3, NAKR1, NAP, NAP12,
NAP7, NAT7, NBP35, NCED2, NCED6, NDA2, NDB3, NDB4, NDP1, NEF1, NEK6, Nek7, NET1C, NF-YA8, NHL1, NHL25, NHX6, NIC1, NIMIN1, NIT2, NLA, NP1, NPH3, NPQ4, NPY4,
NPY5, NRPE3B, NRT1.6, NRT1.8, NRT2.2, NRT2.3, NSH3, NSH4, NTL, NTMC2T6.2, NTRC, NUC, OBE2, OBP3, OBP4, OCT1, OCT5, OCT6, OFP17, OFP2, OFP3, OPT5, OPT6, OPT8, OPT9,
ORC5, ORP1A, ORP4A, OTP85, OTP87, p24delta5, PA2, PAB1, PAB3, PAD3, PAD4, PAL3, PANC, PAO1, PAO5, PAP1, PAP13, PAP14, PAP25, PAP28, PAP6, PAP7, PAP85, PAPS3, PATL1,
PBP1, PCFS4, PDAT, PDC3, PDE247, PDF1.2c, PDF1.5, PDF2, PDK1, PDLP4, PEN2, PER64, PERK11, PERK14, PERK5, PERK7, PES2, PETC, PEX5, PGL1, PGP10, PGSIP3, PGSIP4, PHB, PHB5,
PHE1, PHO1;H1, PHOS32, PHOT1, PHT1;4, PHT1;7, PHT2;1, PHT3;2, PI, PIF4, PIF7, PIFI, PIN8, PIRL2, PKR2, PKS1, PKS2, PKT4, PLC1, PLC2, PLDALPHA3, PLDEPSILON, PLDP2, PLL2, PLL3,
PLL5, PLP4, PMAT1, PMAT2, PMDH1, PME61, PMEPCRF, PMI1, PMSR4, PMT1, PMT6, PMZ, PNG1, PnsB2, PnsB5, POK2, PORA, PORB, PP2-A12, PP2-A8, PP2-B15, PP2-B2, PP2-B5, PP2C5, PPa3,
PPa5, PPC4, PPDK, PRA1.F1, PRA8, PRK3, PRK5, PRK6, PRMT10, PRN, PSAD-1, PSAG, PSAH2, PSBO1, PSBO2, PSBY, PSD3, PSKR2, PSY1R, PTAC13, PTAC16, PTEN1, PTF1, PTR5, PUB15,
PUB19, PUB22, PUB23, PUB9, PUM10, PUM13, PUM14, PUM15, PUM19, PUM20, PUM21, PUM22, PUM7, PUM9, PUP1, PUP19, PUP2, PUP3, PUP6, PYD4, QWRF4, RAB28, RABB1a, RALF23, RALFL19,
RAN1, RanBPM, RAT5, RAV1, RAV2, RBCS1A, RBCS1B, RBCS2B, RBK1, RBL4, RBOHA, RD26, RDR1, REM22, RFC1, RGE1, RGL3, RH8, RHD2, RHD6, RHL41, RHS12, RHS13, RHS14, RHS18,
RIC10, RIC3, RIC5, RIP2, RIP3, RIP4, RIP5, RK2, RK3, RKD2, RKD4, RKL1, RLK, RLK1, RLM1, RLP11, RLP12, RLP19, RLP2, RLP20, RLP22, RLP31, RLP36, RLP43, RLP49,
RLP5, RLP55, RLP7, RLP9, ROPGAP3, ROPGEF10, ROPGEF11, ROPGEF13, ROPGEF2, ROPGEF4, ROPGEF8, ROPGEF9, RPB5E, RPD1, RPI2, RPL24A, RPL34, RPP13, RPS17, RPS4, RPS5B, RPT2, RR16, RR17, RR18,
RR20, RSH3, RTFL11, RTFL15, RTFL18, RTFL8, RTFL9, RTL1, RTM2, RTM3, RTNLB3, RUB3, RUG3, RUP1, RUXF, RWA1, RWA4, RWP1, RXF12, RXF26, SAC51, SAG13, SAL2, SAMBA, SARD1,
SAUR19, SAUR20, SAUR26, SBE2.2, SBP3, SBT3.3, SBT4.12, SBT4.13, SBTI1.1, SCE1, SCL14, scpl10, scpl18, scpl20, scpl28, SCPL32, scpl33, SCPL45, scpl46, scpl47, SCRL23, SDG21, SDG40, SDP6, SDR1,
SEC15A, SECE1, SEF, SEH, SEOa, SEOR1, SERAT1;1, SGR2, SGR9, SHB1, SHP1, SHT, SHV2, SIG4, SIM, SIP1, SIS3, SK13, SK15, SK21, SK42, SK5, SKOR, sks11, sks12,
sks15, sks16, sks4, sks8, SLAH2, smB, SMG7, SOBIR1, SOS2, SOS3, SOT16, SPHK2, SPIK, SPL15, SPL2, SPL5, SPL9, SPPL5, SQE2, SQE3, SQS2, SRF4, SRF5, SRO3, SRO4,
SRP2, SRS7, SSI2, SSL2, STH, STO, STP11, STP14, STP2, STP4, STP6, STY2, SUC6, SUC7, SUC9, SUE4, SULTR1;2, SULTR1;3, SULTR2;1, SUS3, SUS4, SUS6, SUVH7, SUVH9, SVB,
SVL5, SWEET10, SYP112, SYP125, SYP31, SYP73, SYTD, TAF11, TAS1C, TAT7, TBL19, TBL2, TBL20, TBL22, TBL25, TBL26, TBL3, TBL4, TBL43, TCP16, TET13, TET14, TET6, TGA7, TH8,
THH1, TIL, TIM17-1, TIP1;3, TIP4;1, TIP5;1, TLP-3, TLP5, TMN6, TOC75-I, TOPP6, TOPP8, TPPC, TPPG, TPPI, TPR12, TPR13, TPR14, TPS11, TPS21, TPX1, TPX2, TRE1, TRM10, TRM14,
TRP1, TRXF2, TSBtype2, TT10, TT12, TT4, TT5, TTA1, TTG2, TTL1, TTL4, TUB8, TXND9, TZP, U1A, U2.6, U3D, U6-29, UBC10, UBC16, UBC29, UBC30, UBC5, UBC9, UBP18,
UBP1B, UBP5, UBQ11, UCC2, UCC3, UCN, UCNL, UF3GT, UFO, UGD1, UGD2, UGE2, UGE3, UGE5, UGP2, UGT71B8, UGT71C2, UGT71C4, UGT72E1, UGT73B1, UGT73B3, UGT73B4, UGT73B5, UGT73C1, UGT73C6,
UGT73C7, UGT73D1, UGT74E2, UGT74F1, UGT74F2, UGT75B1, UGT75B2, UGT76C1, UGT76D1, UGT76E1, UGT78D3, UGT84A3, UGT84A4, ULI3, UMAMIT13, UMAMIT14, UMAMIT34, UMAMIT35, UMAMIT8, UPL4, UPS4, UXS3, VAB3, VAG2, VDAC1,
VEL1, VEL2, VIM1, VND1, VPS2.3, VPS24.2, VPS28-1, VSR2, WAG1, WAG2, WAK3, WAT1, WAVH1, WES1, WIH3, WNK2, WNK9, WOX10, WOX14, WOX2, WPP3, WRKY10, WRKY20, WRKY25, WRKY26,
WRKY29, WRKY48, WRKY6, WRKY61, WRKY9, WVD2, XCP2, XIC, XIE, XIJ, XIP1, XLG2, XTH14, XTH17, XTH18, XTH20, XTH21, XTH24, XTR6, XYL1, YKT61, YLS5, YSL1, YSL2, YSL3,
YUC1, YUC11, YUC2, YUC5, YUC7, YUC8, YUC9, ZF14, ZF2, ZFN2, ZFP4, ZIP10, ZIP3

Transcription factor: NAC057 (AT3G17730)
